Disease: retinitis pigmentosa 70
Species: Rattus norvegicus
Database: Alliance of Genome Resources disease annotations
Description: A retinitis pigmentosa that has material basis in mutation in the PRPF4 gene on chromosome 9q32.
Identifier: DOID:0110392
Synonyms: PRPF4-related condition; RP70
Parent terms: is a autosomal dominant disease; is a retinitis pigmentosa
Evidence codes: IEA electronic annotation

Associated genes (1):
- Prpf4 (pre-mRNA splicing tri-snRNP complex factor PRPF4): implicated via orthology, IEA based on PRPF4 (Hsa)
